PMC8972054-MSB-18-e10682-s006.xlsx-Dataset EV7-CDK11A CDK11A
Homo sapiens, Enrichr library Rummagene kinases

Study: PMC8972054
Set type: gene sets mined from supplementary tables of open-access papers
Resource: https://rummagene.com/

Genes (151):
ABCB6, AKAP8, ALDH4A1, AMDHD2, ANKRD39, AP1G2, ARHGAP30, ARHGEF25, BBS1, BCAT2, BRIP1, CALML4, CARD9, CCDC134, CCDC138, CCNDBP1, CD320, CFAP44, CHRNB1, CLASRP, COLGALT1, CRYGS, CTNNAL1, CUL7, CUL9,
CYB561D1, CYBA, DEF6, DENND4B, DHRS4, DHRS4L1, DHRS4L2, DHX58, DMPK, DOK3, DONSON, DTX3, EFNA4, ENTREP3, EPN1, FAM50A, FLOT2, GALE, GDI1, GET4, GMIP, GOLGA1, GPN2, GTF2A2, HDAC10,
HMCES, HSH2D, INPP5K, INTS15, IPO4, IRAK1, JMJD7, KCNIP2, LAMTOR3, LAT, MAD1L1, MAN2C1, MAP4K2, MAPK12, MBD1, MEMO1, MIF4GD, MLH3, MRI1, MTF1, MTG2, MYO1C, NDST2, NECAB3, NOL7,
NOP2, NXF1, OGG1, ORAI3, OSBPL7, PABPC1L, PACS1, PCBP4, PCYT2, PHF1, PHTF1, PIP4K2B, PLEC, PMF1, PMF1-BGLAP, PMVK, PNPLA6, POLD1, PPP1R37, PPP3CB, PRKACA, PSMG1, PTK7, PYROXD2, RAB5B,
RABIF, RGL2, RHOT2, RIT1, ROGDI, RPS6KA4, RRM1, RSBN1, SCAMP3, SCRIB, SH2B2, SIDT2, SIGIRR, SIPA1, SIRT7, SLC35A2, SLC35H1, SLC9B2, SLFN12, SLFN12L, SPAG7, SPIB, SRRT, STX5, TAF2,
TAGLN, TAPBPL, THAP3, THOC5, TMEM106A, TMEM120A, TOPORS, TRAF4, TRIM65, TRIP6, TSFM, TUBGCP6, TUT1, U2AF2, ULK3, UNC13D, USF1, VARS2, VCPKMT, VTI1B, WDR90, XRN1, ZDHHC23, ZNF35, ZNF410,
ZNF8
